# GOBP_REGULATION_OF_CELL_SIZE

Organism: Mus musculus
Source: MSigDB 2026.2.Mm, GO biological process

regulation of cell size

Members (215):
Wnt3, Nkx6-1, Adcy10, Bcl11a, Slc12a7, Add1, Cav3, Rab21, Lamtor5, Xk, Mt3, Cln3, Mtpn, Opcml, Cdk4, Trim46, Cttn, Draxin, Epha7, Crabp2, Ano6, P2rx7, Sema7a, Srf, Slc6a12,
Gprc5b, Spart, Hsp90ab1, Clasp2, Stk39, Pou4f2, Cln8, Lamtor4, Gdi1, Cdkl3, Ctnnd2, Barhl2, Ryk, Sema3a, Dnm2, Plxna3, Ucn, Twf2, Msn, Vpreb1a, Akt3, Tnr, Mitf, Eif2b2, Vim,
Sema3g, Trpc5, Islr, Tsc2, Atp2b2, Col6a1, Cxcl12, Aqp2, Wdtc1, Arhgap35, Islr2, Fstl4, Wnk3, Deptor, Pten, Gsk3b, Cdh2, Prkd1, Wnt3a, Trp73, Jup, Kel, Tnfrsf12a, Macf1, Rgma,
Smurf1, Slc12a1, Smarca4, Slc12a6, Anxa7, Eif4g2, Oxsr1, Ulk2, Clmp, Rb1cc1, Sema4f, Sin3a, Creb1, Bdnf, Tsc1, Kcnma1, Kcnn4, Ulk1, Nherf1, Ccdc51, Sema4d, Limk1, Dbn1, Mtor, Golga4,
Disc1, Fxn, Rnd2, Olfm1, Rapgef3, Adnp, Map3k7, Slc26a5, Map1b, Ndel1, Abl1, Map3k13, Iqgap3, Mir205, Megf8, Fgf13, Lrrc8e, Lrp1, Fshr, Ahr, Npm1, Lrrc8a, Ep300, Aqp11, Akt1s1,
Mag, Lars1, Mgll, Efna5, Aqp4, Ptprs, Ntn1, Slit2, Sema5a, Ntrk3, Dcx, C1qtnf9, Trpv2, Hdac6, Sctr, Slit1, Map2, Rtn4, Cyfip1, Cdh4, Wnk1, Rufy3, Ccr5, Pum2, Akt1,
Cfl1, Atp7a, Ttl, Rhoa, Cdkl5, Lpar3, Sema6c, Ret, Cdh1, Dip2b, Arhgap32, Abcb8, Rtn4r, Rnf6, Wnt5a, Nrp1, Kdm6a, Plxna4, Anapc2, Sema3f, Fn1, Gnb3, Zfyve27, Bmpr2, Aqp12,
Ilk, Ngf, Shank3, E2f4, Rap1gap2, Mfn2, Plcg1, Aqp1, Il7r, Src, Wdr36, Cdk5, Clns1a, Arhgap5, D130043K22Rik, Ifrd1, Actr3, Sema6d, Dscam, Cit, Plek, L1cam, Mapt, Omg, Pak1,
Vegfa, Vpreb1b, Edn1, Apoe, Sct, Rptor, Myo5b, Prr16, Hsp90aa1, Slc12a2, Ist1, Ogt, Arhgap4, Shtn1, Pafah1b1

Exact source: GO:0008361
